GO term: positive regulation of protein transport
Species: Gallus gallus
Database: Gene Ontology annotations
Description: Any process that activates or increases the frequency, rate or extent of the directed movement of a protein into, out of or within a cell, or between cells, by means of some agent such as a transporter or pore.
Identifier: GO:0051222
Synonyms: up regulation of protein transport; up-regulation of protein transport; upregulation of protein transport
Parent terms: is a positive regulation of transport; is a regulation of protein transport; is a positive regulation of protein localization; is a positive regulation of establishment of protein localization
Regulates: positively regulates protein transport
Child terms with annotated genes: positive regulation of Golgi to plasma membrane protein transport (4); positive regulation of protein secretion (54); positive regulation of intracellular protein transport (45); positive regulation of lipoprotein transport (3); positive regulation of retrograde protein transport, ER to cytosol (2)
Aspect: biological process
Evidence codes: ISS sequence or structural similarity

Genes annotated directly (1):
- CHP1 (calcineurin like EF-hand protein 1): involved in, ISS

Further genes annotated to more specific terms (108):
- A0A8V0XY91
- A0A8V0YJ50
- AACS (acetoacetyl-CoA synthetase)
- ABCC8 (ATP binding cassette subfamily C member 8)
- ABCG1 (ATP binding cassette subfamily G member 1)
- ACSL3 (acyl-CoA synthetase long chain family member 3)
- ADAM9 (ADAM metallopeptidase domain 9)
- ADCY8 (adenylate cyclase 8)
- ANKRD1 (ankyrin repeat domain 1)
- ARF6 (ADP ribosylation factor 6)
- ATP13A2 (ATPase 13A2)
- ATP2C1 (ATPase secretory pathway Ca2+ transporting 1)
- B3GAT3 (beta-1,3-glucuronyltransferase 3)
- BAG3 (BCL2 associated athanogene 3)
- C1QTNF3 (C1q and TNF related 3)
- C2CD2L (C2CD2 like)
- CACNA2D1 (calcium voltage-gated channel auxiliary subunit alpha2delta 1)
- CACNG4 (calcium voltage-gated channel auxiliary subunit gamma 4)
- CAMK1 (calcium/calmodulin dependent protein kinase I)
- CAPN10 (calpain 10)
- CD2AP (CD2 associated protein)
- CDH1 (cadherin 1)
- CEP131 (centrosomal protein 131)
- CEP290 (centrosomal protein 290)
- CNST (consortin, connexin sorting protein)
- DCTN1 (dynactin subunit 1)
- DNM1L (dynamin 1 like)
- DOC2B (double C2 domain beta)
- ECT2 (epithelial cell transforming 2)
- EDEM1 (ER degradation enhancing alpha-mannosidase like protein 1)
- EDEM2 (ER degradation enhancing alpha-mannosidase like protein 2)
- EFNA5 (ephrin A5)
- EP300 (E1A binding protein p300)
- FGB (fibrinogen beta chain)
- FGG (fibrinogen gamma chain)
- FRMD4A (FERM domain containing 4A)
- FUT10 (fucosyltransferase 10)
- FUT11 (fucosyltransferase 11)
- GAS6 (growth arrest specific 6)
- GCG (glucagon)
- GCK (glucokinase)
- GOLPH3L (golgi phosphoprotein 3 like)
- GPER1 (G protein-coupled estrogen receptor 1)
- GPRC6A (G protein-coupled receptor class C group 6 member A)
- HCLS1 (hematopoietic cell-specific Lyn substrate 1)
- HDAC3 (histone deacetylase 3)
- HYAL2 (hyaluronidase 2)
- IGF1 (insulin like growth factor 1)
- IPO5 (importin 5)
- ISL1 (ISL LIM homeobox 1)
- JUP (junction plakoglobin)
- KIF20B (kinesin family member 20B)
- LRRC8A (leucine rich repeat containing 8 VRAC subunit A)
- MCU (mitochondrial calcium uniporter)
- MLLT6 (MLLT6, PHD finger domain containing)
- MLXIPL (MLX interacting protein like)
- MYH10 (myosin, heavy chain 10, non-muscle)
- NEUROD1 (neuronal differentiation 1)
- OAZ1 (ornithine decarboxylase antizyme 1)
- OAZ2 (ornithine decarboxylase antizyme 2)
- PCM1 (pericentriolar material 1)
- PDCD10 (programmed cell death 10)
- PGRMC1 (progesterone receptor membrane component 1)
- PIK3R1 (phosphoinositide-3-kinase regulatory subunit 1)
- PIK3R2 (phosphoinositide-3-kinase regulatory subunit 2)
- PLK3 (polo like kinase 3)
- PPID (peptidylprolyl isomerase D)
- PRKD1 (protein kinase D1)
- PRPF4B (pre-mRNA processing factor 4B)
- PRR5L (proline rich 5 like)
- PTPN22 (protein tyrosine phosphatase non-receptor type 22)
- PTPN23 (protein tyrosine phosphatase, non-receptor type 23)
- RAB7L1 (RAB7, member RAS oncogene family-like 1)
- RAC1 (ras-related C3 botulinum toxin substrate 1 (rho family, small GTP binding protein Rac1))
- RACK1 (receptor for activated C kinase 1)
- RAN (RAN, member RAS oncogene family)
- RAPGEF3 (Rap guanine nucleotide exchange factor 3)
- RBM22 (RNA binding motif protein 22)
- RBP4 (retinol binding protein 4)
- RFX6 (regulatory factor X6)
- RIPOR1 (RHO family interacting cell polarization regulator 1)
- RXRA (retinoid X receptor alpha)
- SFN (stratifin)
- SLC2A2 (solute carrier family 2 member 2)
- SYTL4 (synaptotagmin like 4)
- TARDBP (TAR DNA binding protein)
- TCF7L2 (transcription factor 7-like 2 (T-cell specific, HMG-box))
- TENM1 (teneurin transmembrane protein 1)
- TGFB2 (transforming growth factor beta 2)
- TGFB3 (transforming growth factor beta 3)
- TGFBR2 (transforming growth factor beta receptor 2)
- TLR4 (toll like receptor 4)
- TM7SF3 (transmembrane 7 superfamily member 3)
- TMED10 (transmembrane p24 trafficking protein 10)
- TMEM181 (transmembrane protein 181)
- TMEM97 (transmembrane protein 97)
- TPR (translocated promoter region, nuclear basket protein)
- TRIM28 (tripartite motif containing 28)
- TRPM5 (transient receptor potential cation channel, subfamily M, member 5)
- UBR5 (ubiquitin protein ligase E3 component n-recognin 5)
- VPS35 (VPS35 retromer complex component)
- WLS (wntless Wnt ligand secretion mediator)
- XPO4 (exportin 4)
- YWHAE (tyrosine 3-monooxygenase/tryptophan 5-monooxygenase activation protein epsilon)
- ZC3H12A (zinc finger CCCH-type containing 12A)
- ZFAND1 (zinc finger AN1-type containing 1)
- ZIC1 (Zic family member 1)
- ZPR1 (ZPR1 zinc finger)
